Organism: Bos taurus
Source: Gene Ontology annotations
Aspect: molecular function
Evidence codes: IBA biological aspect of ancestor; IEA electronic annotation; ISS sequence or structural similarity

Genes annotated directly (2):
- GAPVD1: enables, ISS; IEA
- NKIRAS1 (NFKB inhibitor interacting Ras like 1): enables, IBA

Genes annotated directly: enables, IEA (5):
CDH1 FMNL1 FMNL3 NKIRAS2 PLXNB1

GO term: GTPase activating protein binding
Binding to a GTPase activating protein.
Identifier: GO:0032794
Synonyms: GAP binding
Parent terms: is a protein binding
